TIGIT
Homo sapiens, Harmonizome dataset Pathway Commons Protein-Protein Interactions

T cell immunoreceptor with Ig and ITIM domains. This gene encodes a member of the PVR (poliovirus receptor) family of immunoglobin proteins. The product of this gene is expressed on several classes of T cells including follicular B helper T cells (TFH). The protein has been shown to bind PVR with high affinity; this binding is thought to assist interactions between TFH and dendritic cells to regulate T cell dependent B cell responses.[provided by RefSeq, Sep 2009] (NCBI Entrez Gene Database, 201633)

Link: http://www.ncbi.nlm.nih.gov/gene/201633
Set type: interacting protein
Association: protein-protein associations from low-throughput or high-throughput protein-protein interaction data
Measurement: association by data aggregation

Genes (4):
- NECTIN2 (nectin cell adhesion molecule 2)
- NECTIN4 (nectin cell adhesion molecule 4)
- PVR (PVR cell adhesion molecule)
- NECTIN3 (nectin cell adhesion molecule 3)
